negative regulation of cholangiocyte apoptotic process
Mus musculus, Gene Ontology annotations

Any process that stops, prevents or reduces the frequency, rate or extent of cholangiocyte apoptotic process.

Identifier: GO:1904193
Synonyms: down regulation of cholangiocyte apoptotic process; down regulation of epithelial cell of bile duct apoptotic process; down-regulation of cholangiocyte apoptotic process; down-regulation of epithelial cell of bile duct apoptotic process; downregulation of cholangiocyte apoptotic process; downregulation of epithelial cell of bile duct apoptotic process
Parent terms: is a negative regulation of epithelial cell apoptotic process; is a regulation of cholangiocyte apoptotic process
Regulates: negatively regulates cholangiocyte apoptotic process
Aspect: biological process
Evidence codes: ISO sequence orthology

Genes annotated directly (3):
- Igf1r (insulin-like growth factor I receptor): involved in, ISO
- Igf1 (insulin-like growth factor 1): involved in, ISO
- Mtor (mechanistic target of rapamycin kinase): involved in, ISO
